Organism: Saccharomyces cerevisiae S288C
Source: Saccharomyces Genome Database phenotype annotations

Genes whose perturbation gives this phenotype (1):
- RHO5 (Rho family GTPase RHO5): null, classical genetics, exponential phase | elevated temperature, viability increased after temperature ramped from 25-40 deg C over 2 min, then from 40-51 deg C over PMID:30670610; null, classical genetics, postdiauxic phase | elevated temperature, viability increased after temperature ramped from 25-40 deg C over 2 min, then from 40-51 deg C over PMID:30670610

Further genes annotated to more specific terms (11):
- ARF1 (Arf family GTPase ARF1)
- ATG21 (Atg21p)
- MSO1 (Mso1p)
- OCA1 (putative tyrosine protein phosphatase OCA1)
- PEP4 (proteinase A)
- RPL8A (60S ribosomal protein eL8 RPL8A)
- SPO1 (putative carboxylic ester hydrolase)
- TLD1 (triglyceride-associated lipolysis regulator TLD1)
- TMA19 (Tma19p)
- YHC3 (amino acid transporter YHC3)
- YLR001C (uncharacterized protein)

Phenotype: cell death: decreased
The cessation of the life of an individual cell.
Child terms with annotated genes: cell death: decreased (hydrogen peroxide) (10); cell death: decreased (amphotericin B | caspofungin) (1); cell death: decreased (menadione) (1)
